# intracellular protein localization

Organism: Arabidopsis thaliana
Source: Gene Ontology annotations
Aspect: biological process
Further genes annotated only to more specific terms: 605
Evidence codes: IBA biological aspect of ancestor; IMP mutant phenotype

Any process in which a protein is transported to, or maintained in, a specific location.

Genes annotated directly (5):
- EXO84B (exocyst complex component 84B): involved in, IMP PMID:27803190; IBA
- ALA3 (aminophospholipid ATPase 3): involved in, IMP PMID:28434950
- AT2G41770 (transmembrane protein, putative (DUF288)): acts upstream of or within, IMP PMID:27277162
- ACT7 (actin 7): involved in, IMP PMID:27803190
- AT3G57420 (transmembrane protein, putative (DUF288)): acts upstream of or within, IMP PMID:27277162

Genes annotated directly: involved in, IBA (26):
- GRF6
- AT2G19710 (Regulator of Vps4 activity in the MVB pathway protein)
- AT1G52315 (Regulator of Vps4 activity in the MVB pathway protein)
- GRF9
- GRF3
- AT1G22290 (14-3-3 family protein)
- GRF12 (general regulatory factor 12)
- GRF13 (general regulatory factor 13)
- AT1G10385 (Vps51/Vps67 family (components of vesicular transport) protein)
- AT1G25420 (Regulator of Vps4 activity in the MVB pathway protein)
- GRF7
- GRF1
- GRF11 (general regulatory factor 11)
- AT2G14830 (Ist1p)
- AT1G13340 (Regulator of Vps4 activity in the MVB pathway protein)
- AT4G35730 (Regulator of Vps4 activity in the MVB pathway protein)
- GRF2
- AT3G28670 (oxidoreductase, zinc-binding dehydrogenase family protein)
- GRF8
- AT4G29440 (Regulator of Vps4 activity in the MVB pathway protein)
- AT1G51900 (Regulator of Vps4 activity in the MVB pathway protein)
- GRF10 (general regulatory factor 10)
- AT1G10180 (LOW protein: exocyst complex component-like protein)
- GF14 PHI (GF14 protein phi chain)
- GRF5
- AT1G34220 (Regulator of Vps4 activity in the MVB pathway protein)

Identifier: GO:0008104
Synonyms: cellular protein localisation; cellular protein localization; protein localisation
Parent terms: is a macromolecule localization
Child terms with annotated genes: intracellular protein transport (366); protein transport (481); protein import into peroxisome matrix, docking (4); protein localization to organelle (272); protein localization to phagophore assembly site (8); apical protein localization (1); maintenance of protein location (20); protein insertion into membrane (29); protein localization to membrane (58); protein localization involved in auxin polar transport (24); protein localization to cell periphery (38)
